microRNA set: RP5-836J3.1
Species: Homo sapiens
Database: miEAA, NPInter mature

microRNAs (3):
hsa-miR-300 hsa-miR-409-5p hsa-miR-381-3p
